maged1
Homo sapiens, Harmonizome dataset GeneRIF Biological Term Annotations

melanoma antigen family D1. This gene is a member of the melanoma antigen gene (MAGE) family. Most of the genes of this family encode tumor specific antigens that are not expressed in normal adult tissues except testis. Although the protein encoded by this gene shares strong homology with members of the MAGE family, it is expressed in almost all normal adult tissues. This gene has been demonstrated to be involved in the p75 neurotrophin receptor mediated programmed cell death pathway. Three transcript variants encoding two different isoforms have been found for this gene. [provided by RefSeq, Jul 2008] (NCBI Entrez Gene Database, 9500)

Set type: biological term
Association: gene-biological term associations from literature-supported statements describing functions of genes
Measurement: association by literature curation

Genes (2):
MAGED1, BRCA2
